Organism: Bos taurus
Source: Gene Ontology annotations
Aspect: biological process
Evidence codes: IEA electronic annotation

Genes annotated directly (3):
- CCT2 (chaperonin containing TCP1 subunit 2): involved in, IEA
- CCT4 (chaperonin containing TCP1 subunit 4): involved in, IEA
- TCP1 (t-complex 1): involved in, IEA

GO term: positive regulation of telomerase RNA localization to Cajal body
Any process that activates or increases the frequency, rate or extent of telomerase RNA localization to Cajal body.
Identifier: GO:1904874
Synonyms: up regulation of telomerase RNA localization to Cajal body; up-regulation of telomerase RNA localization to Cajal body; upregulation of telomerase RNA localization to Cajal body
Parent terms: is a positive regulation of biological process; is a regulation of telomerase RNA localization to Cajal body
Regulates: positively regulates telomerase RNA localization to Cajal body
